GO term: oxidative RNA demethylation
Species: Drosophila melanogaster
Database: Gene Ontology annotations
Description: The removal of the methyl group from one or more nucleotides within an RNA molecule involving oxidation (i.e. electron loss) of one or more atoms.
Identifier: GO:0035513
Parent terms: is a RNA modification; is a oxidative demethylation
Aspect: biological process
Evidence codes: IBA biological aspect of ancestor

Genes annotated directly (1):
- AlkB (AlkB): involved in, IBA
